# calcium- and calmodulin-responsive adenylate cyclase activity

Organism: Caenorhabditis elegans
Source: Gene Ontology annotations
Aspect: molecular function
Evidence codes: ISS sequence or structural similarity

Catalysis of the reaction: ATP = 3',5'-cyclic AMP + diphosphate, stimulated by calcium-bound calmodulin.

Genes annotated directly (1):
- acy-3 (adenylate cyclase): enables, ISS PMID:16624912

Identifier: GO:0008294
Synonyms: calcium- and calmodulin-responsive adenylyl cyclase activity; calcium/calmodulin-responsive adenylate cyclase activity
Parent terms: is a adenylate cyclase activity
